Organism: Drosophila melanogaster
Source: Alliance of Genome Resources disease annotations
Evidence codes: IEA electronic annotation

Associated genes (3):
- Tehao (tehao): marker via orthology, IEA based on TLR2 (Hsa), TLR4 (Hsa)
- Tl (Toll): marker via orthology, IEA based on TLR2 (Hsa), TLR4 (Hsa)
- Toll-9 (Toll-9): marker via orthology, IEA based on TLR2 (Hsa)

Disease: suppurative otitis media
A otitis media which involves inflammation of the middle ear with infected effusion containing pus.
Identifier: DOID:11506
Synonyms: otitis media with effusion - purulent; Purulent Otitis Media
Parent terms: is a otitis media; is a Suppuration
